Gene set: strap
Organism: Homo sapiens
Source: Harmonizome dataset GeneRIF Biological Term Annotations
Set type: biological term
Association: gene-biological term associations from literature-supported statements describing functions of genes
Measurement: association by literature curation
serine/threonine kinase receptor associated protein.  (NCBI Entrez Gene Database, 11171)

Genes (12):
- COL1A2 (collagen type I alpha 2 chain)
- ATM (ATM serine/threonine kinase)
- CHEK2 (checkpoint kinase 2)
- PDPK1 (3-phosphoinositide dependent protein kinase 1)
- TGFB1 (transforming growth factor beta 1)
- NME1 (NME/NM23 nucleoside diphosphate kinase 1)
- COL1A1 (collagen type I alpha 1 chain)
- TP53 (tumor protein p53)
- MAP3K5 (mitogen-activated protein kinase kinase kinase 5)
- STRAP (serine/threonine kinase receptor associated protein)
- MYBL2 (MYB proto-oncogene like 2)
- TP63 (tumor protein p63)
